Phenotype: Fatigable weakness of bulbar muscles
Species: Homo sapiens
Database: Human Phenotype Ontology gene annotations
Description: A type of weakness of the bulbar muscles (muscles of the mouth and throat responsible for speech and swallowing) that occurs after a muscle group is used and lessens if the muscle group has some rest. That is, there is diminution of strength with repetitive muscle actions.
Identifier: HP:0030192
Parent terms: is a Fatigable weakness
Child terms with annotated genes: Fatigable weakness of chewing muscles (1); Fatigable weakness of speech muscles (1); Fatigable weakness of swallowing muscles (39)

Genes with this phenotype in their diseases (52):
- ABCD3 (ATP binding cassette subfamily D member 3): Oculopharyngodistal myopathy (ORPHA:98897, occasional)
- ACTA1 (actin alpha 1, skeletal muscle): Childhood-onset nemaline myopathy (ORPHA:171439, occasional); Congenital fiber-type disproportion myopathy (ORPHA:2020, frequent)
- ANG (angiogenin): Amyotrophic lateral sclerosis (ORPHA:803, frequent)
- ANXA11 (annexin A11): Amyotrophic lateral sclerosis (ORPHA:803, frequent)
- ATXN2 (ataxin 2): Amyotrophic lateral sclerosis (ORPHA:803, frequent)
- CCNF (cyclin F): Amyotrophic lateral sclerosis (ORPHA:803, frequent)
- CFAP410 (cilia and flagella associated protein 410): Amyotrophic lateral sclerosis (ORPHA:803, frequent)
- CHCHD10 (coiled-coil-helix-coiled-coil-helix domain containing 10): Amyotrophic lateral sclerosis (ORPHA:803, frequent)
- CHMP2B (charged multivesicular body protein 2B): Amyotrophic lateral sclerosis (ORPHA:803, frequent)
- DAO (D-amino acid oxidase): Amyotrophic lateral sclerosis (ORPHA:803, frequent)
- DCTN1 (dynactin subunit 1): Amyotrophic lateral sclerosis (ORPHA:803, frequent)
- DES (desmin): Desminopathy (ORPHA:98909, occasional)
- ERBB4 (erb-b2 receptor tyrosine kinase 4): Amyotrophic lateral sclerosis (ORPHA:803, frequent)
- FIG4 (FIG4 phosphoinositide 5-phosphatase): Amyotrophic lateral sclerosis (ORPHA:803, frequent)
- FUS (FUS DNA/RNA binding protein): Amyotrophic lateral sclerosis (ORPHA:803, frequent)
- GIPC1 (GIPC PDZ domain containing family member 1): Oculopharyngodistal myopathy (ORPHA:98897, occasional)
- GLE1 (GLE1 RNA export mediator): Amyotrophic lateral sclerosis (ORPHA:803, frequent)
- GLT8D1 (glycosyltransferase 8 domain containing 1): Amyotrophic lateral sclerosis (ORPHA:803, frequent)
- GMPPB (GDP-mannose pyrophosphorylase B): GMPPB-related limb-girdle muscular dystrophy R19 (ORPHA:363623, occasional)
- HACD1 (3-hydroxyacyl-CoA dehydratase 1): Congenital fiber-type disproportion myopathy (ORPHA:2020, frequent)
- HNRNPA1 (heterogeneous nuclear ribonucleoprotein A1): Amyotrophic lateral sclerosis (ORPHA:803, frequent)
- ITGA7 (integrin subunit alpha 7): Congenital fiber-type disproportion myopathy (ORPHA:2020, frequent)
- KBTBD13 (kelch repeat and BTB domain containing 13): Childhood-onset nemaline myopathy (ORPHA:171439, occasional)
- KLHL41 (kelch like family member 41): Childhood-onset nemaline myopathy (ORPHA:171439, occasional)
- LRP12 (LDL receptor related protein 12): Amyotrophic lateral sclerosis (ORPHA:803, frequent); Oculopharyngodistal myopathy (ORPHA:98897, occasional)
- MAP3K20 (mitogen-activated protein kinase kinase kinase 20): Congenital fiber-type disproportion myopathy (ORPHA:2020, frequent)
- MATR3 (matrin 3): Amyotrophic lateral sclerosis (ORPHA:803, frequent)
- MTM1 (myotubularin 1): X-linked centronuclear myopathy (ORPHA:596, frequent)
- MYL2 (myosin light chain 2): Congenital fiber-type disproportion myopathy (ORPHA:2020, frequent)
- MYPN (myopalladin): Childhood-onset nemaline myopathy (ORPHA:171439, occasional)
- NEB (nebulin): Childhood-onset nemaline myopathy (ORPHA:171439, occasional)
- NEFH (neurofilament heavy chain): Amyotrophic lateral sclerosis (ORPHA:803, frequent)
- NEK1 (NIMA related kinase 1): Amyotrophic lateral sclerosis (ORPHA:803, frequent)
- NOTCH2NLC (notch 2 N-terminal like C): Oculopharyngodistal myopathy (ORPHA:98897, occasional)
- NUTM2B-AS1 (NUTM2B antisense RNA 1): Oculopharyngodistal myopathy (ORPHA:98897, occasional)
- OPTN (optineurin): Amyotrophic lateral sclerosis (ORPHA:803, frequent)
- PFN1 (profilin 1): Amyotrophic lateral sclerosis (ORPHA:803, frequent)
- PRPH (peripherin): Amyotrophic lateral sclerosis (ORPHA:803, frequent)
- RILPL1 (Rab interacting lysosomal protein like 1): Oculopharyngodistal myopathy (ORPHA:98897, occasional)
- SELENON (selenoprotein N): Congenital fiber-type disproportion myopathy (ORPHA:2020, frequent)
- SOD1 (superoxide dismutase 1): Amyotrophic lateral sclerosis (ORPHA:803, frequent)
- SQSTM1 (sequestosome 1): Amyotrophic lateral sclerosis (ORPHA:803, frequent)
- TAF15 (TATA-box binding protein associated factor 15): Amyotrophic lateral sclerosis (ORPHA:803, frequent)
- TARDBP (TAR DNA binding protein): Amyotrophic lateral sclerosis (ORPHA:803, frequent)
- TBK1 (TANK binding kinase 1): Amyotrophic lateral sclerosis (ORPHA:803, frequent)
- TPM2 (tropomyosin 2): Childhood-onset nemaline myopathy (ORPHA:171439, occasional); Congenital fiber-type disproportion myopathy (ORPHA:2020, frequent)
- TPM3 (tropomyosin 3): Childhood-onset nemaline myopathy (ORPHA:171439, occasional); Congenital fiber-type disproportion myopathy (ORPHA:2020, frequent)
- TREM2 (triggering receptor expressed on myeloid cells 2): Amyotrophic lateral sclerosis (ORPHA:803, frequent)
- UBQLN2 (ubiquilin 2): Amyotrophic lateral sclerosis (ORPHA:803, frequent)
- UNC13A (unc-13 homolog A): Amyotrophic lateral sclerosis (ORPHA:803, frequent)
- VAPB (VAMP associated protein B and C): Amyotrophic lateral sclerosis (ORPHA:803, frequent)
- VCP (valosin containing protein): Amyotrophic lateral sclerosis (ORPHA:803, frequent)

Further genes annotated to more specific terms (8):
- LPIN1 (lipin 1)
- DKK1 (dickkopf Wnt signaling pathway inhibitor 1)
- COA8 (cytochrome c oxidase assembly factor 8)
- MT-CO3 (mitochondrially encoded cytochrome c oxidase III)
- MT-CO1 (mitochondrially encoded cytochrome c oxidase I)
- ADSS1 (adenylosuccinate synthase 1)
- OBSCN (obscurin, cytoskeletal calmodulin and titin-interacting RhoGEF)
- NGLY1 (N-glycanase 1)
